PD081329
Homo sapiens, Probes & Drugs

Targets (7):
- CDK5 (cyclin dependent kinase 5): biochemical pActivity 6.1
- CDK5R1 (cyclin dependent kinase 5 regulatory subunit 1): biochemical pActivity 6.1
- CDK1 (cyclin dependent kinase 1): biochemical pActivity 6.22; cellular pActivity 6.22
- CCNB2 (cyclin B2): biochemical pActivity 6.22; cellular pActivity 6.22
- CCNB1 (cyclin B1): biochemical pActivity 6.22; cellular pActivity 6.22
- CCNB3 (cyclin B3): biochemical pActivity 6.22; cellular pActivity 6.22
- GSK3B (glycogen synthase kinase 3 beta): biochemical pActivity 7.62; cellular pActivity 7.62
